Organism: Danio rerio
Source: ZFIN single-gene phenotypes, by affected structure or process
Aspect: zebrafish anatomy

Genes whose perturbation gives this phenotype (1):
- shha (sonic hedgehog signaling molecule a): (decreased size) shha<tq252/tq252> ZDB-PUB-991103-2

Phenotype: pectoral fin actinotrichium
Actinotrichium that is part of the pectoral fin.
Identifier: ZFA:0005545
Parent terms: is a anatomical entity; is a actinotrichium; part of pectoral fin skeleton
